GO term: peptide-methionine (S)-S-oxide reductase activity
Species: Aspergillus nidulans FGSC A4
Database: Gene Ontology annotations
Description: Catalysis of the reaction: L-methionyl-[protein] + [thioredoxin]-disulfide + H2O = L-methionyl-(S)-S-oxide-[protein] + [thioredoxin]-dithiol.
Identifier: GO:0008113
Synonyms: methionine sulfoxide (protein) reductase activity; peptide-methionine-(S)-S-oxide reductase activity; protein-methionine-S-oxide reductase activity
Parent terms: is a oxidoreductase activity, acting on a sulfur group of donors, disulfide as acceptor; is a catalytic activity, acting on a protein
Aspect: molecular function
Evidence codes: IBA biological aspect of ancestor; IEA electronic annotation

Genes annotated directly (1):
- ANIA_10562 (peptide-methionine-S-sulfoxide reductase): enables, IBA; IEA
